Organism: Rattus norvegicus
Source: Gene Ontology annotations
Aspect: biological process
Evidence codes: IBA biological aspect of ancestor; IEA electronic annotation; ISO sequence orthology; ISS sequence or structural similarity

Genes annotated directly (9):
- Mapk15 (mitogen-activated protein kinase 15): involved in, ISS; ISO
- Atl1 (atlastin GTPase 1): involved in, IBA
- Bnip1 (BCL2 interacting protein 1): involved in, ISS; IEA; ISO
- Rnf112 (ring finger protein 112): involved in, IBA
- Cav2 (caveolin 2): acts upstream of or within, ISO | involved in, ISS
- Jagn1 (jagunal vesicle mediated transporter 1): involved in, IEA; IBA
- Lrrk2 (leucine-rich repeat kinase 2): involved in, IBA; IEA; ISO
- Atl3 (atlastin GTPase 3): involved in, IBA
- Tor1aip2 (torsin 1A interacting protein 2): involved in, ISS; IBA; IEA; ISO

Genes annotated directly: acts upstream of or within, ISO (19):
Use1, Ccdc47, Pex5, Tmem38a, Casq1, Cacna1s, Tmem38b, Sec61a1, Retreg1, Cert1, Gak, Htt, Eif2ak3, Tmed2, Lman1, Retreg3, Umod, Ier3ip1, Retreg2

Genes annotated directly: involved in, ISO (4):
- Rtn4 (reticulon 4)
- Smpd4 (sphingomyelin phosphodiesterase 4)
- Tmcc1 (transmembrane and coiled-coil domain family 1)
- Tor1b (torsin family 1, member B)

Genes annotated directly: involved in, IEA; ISO (4):
- Lnpk (lunapark, ER junction formation factor)
- Sec16a
- Sec16b
- Vapb (VAMP associated protein B and C)

Shown not to apply (2):
- Dnm1l (dynamin 1-like): involved in, ISO
- Vapa (VAMP associated protein A): involved in, ISO

Further genes annotated to more specific terms (77):
- Arl6ip1 (ARL6 interacting reticulophagy regulator 1)
- Atl2 (atlastin GTPase 2)
- Bag6 (BAG cochaperone 6)
- Camlg (calcium modulating ligand)
- Dmtn (dematin actin binding protein)
- Emc1 (ER membrane protein complex subunit 1)
- Emc10 (ER membrane protein complex subunit 10)
- Emc2 (ER membrane protein complex subunit 2)
- Emc3 (ER membrane protein complex subunit 3)
- Emc4 (ER membrane protein complex subunit 4)
- Emc6 (ER membrane protein complex subunit 6)
- Emc7 (ER membrane protein complex subunit 7)
- Emc8 (ER membrane protein complex subunit 8)
- Emc9 (ER membrane protein complex subunit 9)
- Get1 (guided entry of tail-anchored proteins factor 1)
- Get3 (guided entry of tail-anchored proteins factor 3, ATPase)
- Get4 (guided entry of tail-anchored proteins factor 4)
- LOC134483117 (DNA-directed RNA polymerase II subunit GRINL1A-like)
- LOC134483124 (DNA-directed RNA polymerase II subunit GRINL1A-like)
- LOC134483125 (DNA-directed RNA polymerase II subunit GRINL1A-like)
- LOC134483147 (DNA-directed RNA polymerase II subunit GRINL1A-like)
- LOC134483148 (DNA-directed RNA polymerase II subunit GRINL1A-like)
- LOC134483149 (DNA-directed RNA polymerase II subunit GRINL1A-like)
- LOC134483161 (DNA-directed RNA polymerase II subunit GRINL1A-like)
- LOC134483171 (DNA-directed RNA polymerase II subunit GRINL1A-like)
- LOC134483182 (DNA-directed RNA polymerase II subunit GRINL1A-like)
- LOC134483184 (DNA-directed RNA polymerase II subunit GRINL1A-like)
- LOC134483213 (DNA-directed RNA polymerase II subunit GRINL1A-like)
- LOC134483217 (DNA-directed RNA polymerase II subunit GRINL1A-like)
- LOC134483230 (DNA-directed RNA polymerase II subunit GRINL1A-like)
- LOC134483254 (DNA-directed RNA polymerase II subunit GRINL1A-like)
- LOC134483256 (DNA-directed RNA polymerase II subunit GRINL1A-like)
- LOC134483257 (DNA-directed RNA polymerase II subunit GRINL1A-like)
- LOC134483481 (DNA-directed RNA polymerase II subunit GRINL1A-like)
- LOC134483489 (DNA-directed RNA polymerase II subunit GRINL1A-like)
- LOC134483490 (DNA-directed RNA polymerase II subunit GRINL1A-like)
- LOC134483577 (DNA-directed RNA polymerase II subunit GRINL1A-like)
- LOC134483586 (DNA-directed RNA polymerase II subunit GRINL1A-like)
- LOC134483598 (DNA-directed RNA polymerase II subunit GRINL1A-like)
- LOC134483601 (DNA-directed RNA polymerase II subunit GRINL1A-like)
- Lpcat3 (lysophosphatidylcholine acyltransferase 3)
- Mmgt1 (membrane magnesium transporter 1)
- Mmgt2 (membrane magnesium transporter 2)
- Myo5a (myosin VA)
- Ncln (nicalin)
- Nomo1 (nodal modulator 1)
- Polr2m (RNA polymerase II subunit M)
- Rab10 (RAB10, member RAS oncogene family)
- Rab18 (RAB18, member RAS oncogene family)
- Rab5if (RAB5 interacting factor)
- Reep1 (receptor accessory protein 1)
- Reep2 (receptor accessory protein 2)
- Reep3 (receptor accessory protein 3)
- Reep4 (receptor accessory protein 4)
- Reep5 (receptor accessory protein 5)
- Rtn1 (reticulon 1)
- Rtn2 (reticulon 2)
- Rtn3 (reticulon 3)
- Sec61a2 (SEC61 translocon subunit alpha 2)
- Sgta (small glutamine rich tetratricopeptide repeat co-chaperone alpha)
- Shtn1 (shootin 1)
- Steep1 (STING1 ER exit protein 1)
- Stx18 (syntaxin 18)
- Tle6 (TLE family member 6, subcortical maternal complex member)
- Tmco1 (transmembrane and coiled-coil domains 1)
- Tmem147 (transmembrane protein 147)
- Tmem170a (transmembrane protein 170A)
- Tmem33 (transmembrane protein 33)
- Tram1 (translocation associated membrane protein 1)
- Tram2 (translocation associated membrane protein 2)
- Trdn (triadin)
- Ubl4a (ubiquitin-like 4A)
- Vcpip1 (valosin containing protein interacting protein 1)
- Wdr83os (WD repeat domain 83 opposite strand)
- Wnk1 (WNK lysine deficient protein kinase 1)
- Zbed3 (zinc finger, BED-type containing 3)
- Zfyve27 (zinc finger FYVE-type containing 27)

GO term: endoplasmic reticulum organization
A process that is carried out at the cellular level which results in the assembly, arrangement of constituent parts, or disassembly of the endoplasmic reticulum.
Identifier: GO:0007029
Synonyms: endoplasmic reticulum organisation; ER organisation
Parent terms: is a organelle organization; part of endomembrane system organization
Child terms with annotated genes: endoplasmic reticulum membrane fusion (5); protein insertion into ER membrane (30); endoplasmic reticulum localization (27); endoplasmic reticulum polarization (1); endoplasmic reticulum tubular network organization (21); endoplasmic reticulum membrane organization (17)
